# cerebellar granule cell to Purkinje cell synapse

Organism: Sus scrofa
Source: Gene Ontology annotations
Aspect: cellular component
Evidence codes: IEA electronic annotation

A synapse of a granule cell fiber onto the dendrites of a Purkinje cell in cerebellum.

Genes annotated directly (2):
- GRID2IP (Grid2 interacting protein): is active in, IEA
- YWHAH (tyrosine 3-monooxygenase/tryptophan 5-monooxygenase activation protein eta): is active in, IEA

Identifier: GO:0150048
Synonyms: cerebellar parallel fiber to Purkinje cell synapse
Parent terms: is a asymmetric, glutamatergic, excitatory synapse
